RASSF6 (Homo sapiens): relations recorded in MSigDB transcription factor motif sets

RASSF6 has its expression controlled by FOXA2; FOXC1; FOXF2; FOXO4.